Gene set: Ochronosis
Species: Homo sapiens
Database: Enrichr library Rare Diseases AutoRIF ARCHS4 Predictions
Set type: genes associated with a disease
Resource: https://amp.pharm.mssm.edu/geneshot/

Genes (200):
ABCD1, ABTB2, ACAA1, ACOD1, ACSL1, ACSM5, ADH1A, ADORA2A, AFM, AGXT, AMBP, AMPD3, ANGPTL3, APOA5, APOC1, APOC2, APOC4-APOC2, APOL2, ARPC1B, ARSA, ASGR2, BCL3, C1QA, C1QC, C2,
C8A, C8B, CCL3, CCL3L1, CCL3L3, CCR5, CCRL2, CD14, CD274, CD40, CD68, CEBPB, CFB, CPB2, CTSA, CTSZ, CXCL16, CXCL3, CYP2C9, CYP2D6, CYP4A11, CYP8B1, CYTH4, DHX58, DPYS,
EHD1, EMP3, F2, FCAMR, FCER1G, FCGRT, FFAR3, FLVCR2, FOLR2, FTL, GAA, GBP2, GJB1, GLYCTK, GPR132, GPR84, GRAMD1A, GRN, GSTK1, GYS2, HAO1, HCK, HELZ2, HLA-A, HLA-E,
HPR, HSD17B6, ICAM1, IER3, IFI35, IL10RA, IL15RA, IL1B, IL1RN, IL27, INSIG1, IRAK2, IRF7, IRF9, ISG20, ITIH1, ITIH4, KMO, KNG1, LACTB, LAPTM5, LCP2, LGALS9, LILRB1, LILRB2,
LILRB4, LILRB5, LITAF, MAN2B1, MAP2K3, MAT1A, MGAT1, MMP19, MOB3C, MSC, MX2, NAPA, NEURL3, NFKB1, NFKB2, NFKBIE, NINJ1, NIPAL4, NPL, OASL, OGFR, ORM2, OSCAR, OSGIN1, P2RX7,
PAH, PARP10, PFKFB3, PIK3R5, PILRA, PIM3, PLAUR, PLEKHO1, PLG, PML, PON1, PROC, PSAP, PSTPIP2, PTGS2, RAB7B, RELB, RHBDF2, RHOG, RNF19B, RP4-608O15.3, SAMSN1, SBNO2, SDS, SERPINA4,
SERPINB2, SERPINC1, SH3BGRL3, SHFL, SIGLEC1, SIGLEC9, SIRPA, SLAMF1, SLAMF7, SLC15A3, SLC22A1, SLC22A7, SLC2A2, SLC2A6, SLC38A3, SLC43A2, SLC66A2, SLC67A1, SLCO1B1, SOCS1, SOCS3, SOD2, SPHK1, SPSB1, SQOR,
SRC, STAB1, STX11, STXBP2, TAP1, TICAM1, TMBIM1, TMEM140, TNF, TNFAIP2, TNFAIP8, TNFRSF14, TNFRSF1B, TNIP1, TNIP3, TOM1, TRAF1, TYMP, UGT1A4, UGT2B7, UNC93B1, VTN, XXBAC-BPG116M5.17, ZC3H12A, ZNFX1
